ATP phosphoribosyltransferase activity
Candida albicans SC5314, Gene Ontology annotations

Catalysis of the reaction: 1-(5-phospho-D-ribosyl)-ATP + diphosphate = ATP + 5-phospho-alpha-D-ribose 1-diphosphate.

Identifier: GO:0003879
Parent terms: is a pentosyltransferase activity
Aspect: molecular function
Evidence codes: IBA biological aspect of ancestor; IGI genetic interaction; ISS sequence or structural similarity

Genes annotated directly (1):
- HIS1 (ATP phosphoribosyltransferase): enables, IGI with SGD:S000000857 PMID:7489899; ISS PMID:7489899; IBA
